GOBP_CAVEOLA_ASSEMBLY
Homo sapiens, MSigDB 2026.2.Hs, GO biological process

caveola assembly

Exact source: GO:0070836

Members (7):
IQGAP1, ILK, PACSIN2, CAV3, CAV1, FLOT1, CAV2
